mucopolysaccharidosis type 3D
Homo sapiens, GenCC gene-disease validity submissions

Identifier: MONDO:0009658

Genes (1):
- GNS (glucosamine (N-acetyl)-6-sulfatase): definitive (autosomal recessive, ClinGen) PMID:3391615 PMID:12573255; strong (autosomal recessive, Genomics England PanelApp); strong (autosomal recessive, Labcorp Genetics (formerly Invitae)) PMID:251476 PMID:20232353; supportive (autosomal recessive, Orphanet) PMID:12573255 PMID:17998446; 3 more
